# Myelomeningocele

Organism: Homo sapiens
Source: Enrichr library Rare Diseases GeneRIF ARCHS4 Predictions
Set type: genes associated with a disease
Resource: https://www.ncbi.nlm.nih.gov/gene/about-generif

Genes (200):
ABL1, ACIN1, ACO1, ACSM5, ACTN4, ADAMTSL4, ADH1A, ADH1B, AFM, AGXT, AKR1C4, AKT1, AKT1S1, ALDH4A1, ANAPC2, ANGPTL3, ANKRD52, ANO6, AOX1, AP3D1, APH1A, ARG1, ARHGEF11, ASS1, BAAT,
BAG6, BHMT2, BLTP2, BOK, BSG, C1R, C1S, C4BPA, C6, C8A, C8B, CALR, CAPNS1, CARM1, CDC42BPB, CERS2, CFH, CFHR2, CFHR5, CLUH, CNOT12, COL18A1, CPB2, CRTAP, CTNNA1,
CYP2A6, CYP2C18, CYP2C8, CYP2C9, CYP2E1, CYP4A11, DAG1, DLST, DNM2, DPYS, EEF2, EIF3B, EIF4G1, EPHX1, ERF, ERGIC1, F13B, F9, FURIN, GANAB, GATAD2A, GCN1, GLYR1, GNB2, GRINA,
GYS2, H6PD, HAO1, HDGF, HDLBP, HIRA, HNRNPL, HNRNPUL1, HP, HPD, HPR, HRG, HSD17B6, ICMT, INF2, INHBC, INPPL1, INTS1, ITGB5, ITIH1, ITIH4, KDM5C, KHSRP, KIAA2013, KNG1,
LAMB2, LAMC1, LAMP1, LASP1, LONP1, LRP1, LRP5, LRRC59, MAPKAPK2, MAT1A, MFN2, MGAT1, MGAT4B, MLEC, MOGS, MTARC2, MTND4P20, MYO1C, NACC1, NAGLU, NDST1, NECTIN2, NELFB, NFE2L1, NUCB1,
ORM2, OSBP, OTC, P4HB, PACSIN2, PAH, PBX2, PC, PCK2, PCNX3, PHRF1, PICALM, PIEZO1, PKLR, PLCB3, PLG, PLXNB2, PON1, POR, PRKCSH, PRRC2A, PSMD3, PTBP1, PXDC1, RAB35,
RAB3IL1, RAD23B, RBP5, RP4-608O15.3, RRAS, RXRA, SCAF1, SCYL1, SDF4, SEC16A, SEC61A1, SERPINA4, SERPINC1, SERPING1, SERPINH1, SLC12A4, SLC1A5, SLC22A1, SLC22A7, SLC39A7, SLC4A2, SLCO1B1, SMG5, SND1, SNX33,
SNX9, STRN4, SUPT6H, SURF4, SZRD1, TAOK2, TDO2, TFE3, TKT, TLN1, TMEM63B, TRAF7, TRIM28, TRIP10, TSKU, TSPAN4, U2AF2, UBR4, UGT1A4, UGT2B4, UGT2B7, UPF1, VARS1, ZC3H7B, ZDHHC5
